Organism: Homo sapiens
Source: Harmonizome dataset DISEASES Text-mining Gene-Disease Association Evidence Scores 2025 (part 2 of 2)
Set type: disease
Association: gene-disease associations from automated text-mining of biomedical literature
Measurement: association by text-mining

Genes, continued:
ZBTB16, FOXN4, VEGFC, CA1, NCF2, MCEMP1, PLEKHA4, SLC4A1, SLC29A1, FUS, GRN, TICAM2, SIGLEC7, CD93, NECTIN1, MMP14, TFF2, MMUT, ADCY3, IGFBP2, MUC2, CFD, TAC3, FLNA, DYNC1I2,
SCNN1A, HDAC1, ITPKC, EPHB2, VCP, TMPRSS11B, HNRNPC, DDX5, SCIN, UCP1, SERPINE2, SGK1, PRKCB, EIF4E2, ABCC8, ZEB1, CDHR3, EIF2AK4, MYB, KLK11, MET, NGFR, SLC44A2, IDH2, JAG1,
HPR, DNTT, CASP6, BMP2, HSPB1, TFAM, PTPN1, XPR1, CA6, PPARD, TBKBP1, PSEN1, FST, DNAH7, SIRT2, LINS1, CARD8, PYDC1, CD248, TUBB, PER2, C1QBP, RCVRN, DDIT3, CMTR1,
FETUB, HSPA6, TP63, MFN2, ADRB1, COPB2, H4C7, HCAR2, TPSAB1, ETS1, ETFA, BIRC3, CSNK2B, BCL11A, EXOSC10, DHX16, SLCO2A1, RSPO1, CYP1B1, LCAT, PGLYRP1, ZNF80, RARRES2, DHX36, PTN,
P2RX4, WASF2, PIR, CIRBP, PPP1R15A, PRAC1, MMP11, KANSL1, BMP7, LAX1, CLDN4, MGA, GABBR1, ALOX5AP, CDCP1, WT1, MIER1, GZMM, FOXC1, ERF, DR1, PTGER1, GOLGA3, TAS2R38, PRB2,
CYSLTR1, UBE2L6, PTK2, ATF4, APOA4, AP3B1, F13B, ITGB7, PLK4, NINJ1, PHF12, PSMB8, ESX1, MYH6, HSD11B2, CPM, CSE1L, GRIN2B, ACTA2, SELENOF, TAAR1, GCLM, PIGA, SEMA4F, PPIF,
C3orf18, PADI2, ANO1, HLA-DMB, REEP5, TOMM20, ERAP2, RUNX2, NOS1, NUTF2, FEN1, SMAD7, GOLGA2, IAPP, CDC50A, SLC38A3, CTCF, BMX, DGAT1, SIRT6, SIGLEC8, KLK2, COL17A1, MORC3, SDC2,
TKFC, NOTCH4, EIF4EBP1, COL18A1, TMPO, POU3F1, DNAJB1, STK11, NEB, ZNF185, CHGA, ID1, SCARF1, CARS2, KPNB1, NXPE3, TXNRD1, KCNK3, RGN, CACNA1E, TIMD4, MYH9, UBA1, NRGN, MUC16,
ICOSLG, DHFR2, SP100, NISCH, MAG, TRIM56, LCN8, IL1RAP, ILF3, NUMBL, CCDC22, EBF1, IL17D, KAT2B, PMVK, MATK, ADAM9, MBTPS1, E2F1, GATA1, NR1D1, SYP, RAPGEF3, AKR1B1, TLN1,
TRIM33, DARS1, CALM2, CSH2, BTN3A1, P4HTM, FMR1, BATF2, CENPV, IGF2, IL21R, TCFL5, SEPTIN3, NPC2, ROS1, CPB1, ROCK1, ITPR3, ABO, LNP1, AARS1, EXOSC9, HTN3, HSD17B6, POLDIP3,
DIABLO, GPR55, CAPN1, CEP70, PIK3R1, PFKFB3, UVRAG, CPT1A, ZFYVE1, CLEC3B, ACSL4, H1-8, HPGDS, OCA2, CDH2, RPL13A, RNF5, RPLP2, NUMB, METTL14, RPS6, LGR5, FGFR1, IFIT1B, CALM1,
YTHDF2, SUGP1, SMN2, PGK1, NTRK2, S1PR3, DUT, FOLR1, POLR2A, S1PR5, EPHA2, CEBPE, CFLAR, TGFBI, SLC25A3, CCNA2, HDAC6, ERAP1, PELI1, WNT5A, SDC4, NEU1, ITPR1, OSBP, GGT1,
DHCR7, TXN2, PRKDC, RBX1, TPH1, ALYREF, RPS18, APOBEC3F, RUBCN, EREG, ATRAID, ZIC4, PICALM, GCLC, PTGER3, SLC12A2, ACO1, PRSS8, HDAC3, VCL, RPLP0, EIF4H, TMSB4X, IKZF2, GPLD1,
PCBP2, GATA4, PTGIR, PLOD1, LIPN, ARNT, PROM1, CALCOCO2, IL36R, LALBA, GH2, TRH, HABP2, YAP1, DCN, EWSR1, DUSP8, CLEC4A, SPATS2L, SOX1, ZDHHC20, VWA1, RPS20, TK2, CRYGC,
MRS2, TPI1, TNFRSF12A, RXRA, GLRX, IL36RN, OR7D4, ANGPTL4, CUBN, TCL1A, CSH1, JUND, FGF1, HAAO, TRIM59, CTAG1B, CNTN6, CEACAM6, CREBBP, PRNP, SYCP3, HSPB2, MICB, PPEF1, FUT8,
PMEL, SRPK1, LMNB1, TGM3, PFN1, ACTG1, IL4I1, PNPLA3, GPC1, LYST, BGN, P2RX3, CRTAC1, DACT3, IFITM10, SETD1A, FGFBP2, IL13RA1, C12orf57, FANCB, ALAS1, WDR81, ACTA1, SLC11A2, APOBEC3D,
ZNF598, SLC29A2, STT3A, XRN1, SARM1, IL18RAP, IL23R, RYR1, CFL1, HK2, OGA, STAB1, MRPS25, CYBA, AFF1, TXLNA, NUP62, CASR, RAC2, TJP2, SPARC, NRAS, AANAT, CTSH, PSIP1,
PHB2, DDX41, MVK, PEG10, ITIH1, MCOLN1, IGF2R, SEPSECS, UGT2B7, YBX1, SLC2A3, MAP1A, EZR, LGMN, TNFSF9, CFHR5, DNAL1, DNER, PABPC4, ST3GAL4, TRIM38, UBA52, NFATC1, PDGFA, RBM15,
NEDD4, RARA, RAE1, CLDN11, CCL16, CBX8, KAT2A, TACSTD2, TACR1, TMEM119, NOMO2, NECTIN4, FKBP1A, BPIFA1, UBE2K, CNN2, CDK9, SAMD9L, BTBD7, LRRC37A2, HRH1, LTB, SLC7A11, TAS1R3, CSNK2A1,
NES, TRPV2, HTT, CDA, RUNX3, TRPM8, SPTLC3, MAP3K8, SNRNP70, AKT2, VAPA, LARP1B, ANGPTL3, NANOG, RNF135, SRY, BNIP3L, GNB5, TRPC6, TCHP, SETD2, UGT1A9, CD1A, CFL2, FIMP1,
WNT3A, HINT1, BATF3, TYMS, CA2, SEMA3A, NECTIN2, ITGAV, DLL4, TXNRD3, HSPE1, CFHR3, APOBEC3H, MYH7, PLD3, NPHS1, STOM, PRH2, IRGM, RBP4, TMPRSS11F, SSB, CSF2RB, EFNA5, AGL,
ARF1, BCL2A1, INPP5D, CRBN, AQP1, TOR1A, NAPSA, SIGLEC6, TRMT1, CNTF, LPO, DSG1, C8B, SHB, GPR84, PDCD6IP, NFKBID, EIF3F, MAP2K3, MMP28, MED21, LRP5, HDAC7, SPDEF, CNR2,
WAS, YTHDF3, ZCRB1, EEF1A2, RPS6KB2, ABCG1, HRK, IKZF1, YWHAZ, S1PR2, TUBB2A, MRTFA, CNBP, SERINC5, ELF3, MAN1A1, PDIA3, BABAM2, BHLHE40, CCNB1, ZCCHC3, FAP, NOMO3, PADI3, GRM5,
AZGP1, NPPC, NAIP, SLC22A31, CD1B, ABCE1, ATG13, ALKBH5, NOTCH2NLA, ACLY, AMPD1, NUBPL, DKK1, GFM1, TPM3, COX4I1, PDE4B, KDM6A, VPS4A, ATL1, PAX6, P2RY2, ADRA1D, CHD7, CEP290,
RPL18, PDE4D, ATXN1L, SENP8, CYLD, CMKLR1, SPTB, GNAS, PLP1, RB1CC1, DPP7, TSC2, NFIL3, PPA2, FABP1, CYB5R3, VPS29, XPO5, RAB10, BLVRA, MAP1LC3A, CTSW, DYNLL1, SDHB, VIPR1,
UCP2, BMPR2, ITGA6, SRP54, FBXO32, TUB, BLNK, XYLT2, DSG2, RAB1A, LIPE, CUL3, KRTAP1-3, MAP3K5, MAP2K7, CACNA1C, ABCC2, CCDC93, GABARAPL2, CNGA2, KRT76, CTH, THBS3, H3C14, RPL4,
NCF4, SLC9A3, CD72, PPP1R3A, RTP1, KHNYN, QPRT, FOSL2, GABARAPL1, SLC2A2, EXOSC5, FOXA2, LMAN1, CALCA, GPRC5D, SPEG, SERPINH1, GLA, ACSL1, SAE1, UMOD, CCR8, APOC2, TMSB10, NF1,
GRB2, PDE12, SCN10A, NOMO1, TNFRSF11A, ENTPD8, S100A11, CORIN, IL22RA1, PRDX1, SMARCA4, PLTP, HNMT, RB1, H3C3, SPTBN5, RPS3A, EIF5B, MAPRE2, GGTLC3, SRGN, ESS2, ASXL1, OS9, GPR18,
PTBP1, ALOX12, CDK5, MAGEA3, NLN, RPS10, SLAMF9, MECP2, PDS5B, GSDMB, TMBIM6, POR, HNF1A, RETREG1, MFF, MAGT1, FSTL1, CD37, S100A7, AFM, ATP5F1A, LRRC15, CD14, DNAAF1, RAPGEF4,
RNASE1, ZNF569, MGMT, FBN1, PMAIP1, SORD, HRC, ANKRD49, MEF2C, XPNPEP2, ERBB4, RAN, UBD, ACAN, GYPB, UNC119, H3C6, NOTCH2, TRIM7, ITGB6, HSPG2, RHAG, ACTR2, FCGBP, VPS11,
CTHRC1, VASP, SERPINB3, KRT14, CIB1, PRDX2, ASMT, MAP3K12, UGCG, RHO, TPTE, TMPRSS5, CCNL2, SERPINB6, SLC7A1, CTSV, APAF1, PIK3R4, SLC3A2, F2RL1, TIMP3, B3GAT2, MARCO, ADNP, TREML1,
MNDA, NLRP2, KYNU, FDPS, SLC15A1, ATP6V1B2, COXFA4L3, ATG3, GRAP2, PGM1, IL17B, EFNB2, PLEK, TGFBR3, ENTPD2, CD151, TMED7-TICAM2, VMP1, ZNF629, CHAT, VEGFB, DES, PIEZO1, UGT1A3, KRT33A,
AMIGO1, SCD, PRKD1, ADORA3, FLOT1, SNAP25, ENPP2, PAPOLG, LPCAT3, RASA1, PKLR, SLC9A1, PGRMC1, FGFR2, FABP3, FOXI1, ZNF579, RPL3, CYP2A6, DGCR8, PARK7, CHEK1, C9, RALA, PNPLA2,
SLCO2B1, HEXA, ELL, FOXL1, PCSK6, JMJD6, DMBT1, EGLN2, TXK, SLC28A2, CA9, CCNG1, SRXN1, FOXM1, NFATC2, IGFALS, PBK, ABHD2, FTSJ3, RTN4R, MARCKS, POLRMT, TPSB2, CRNN, VAX1,
GP1BB, WTAP, RPL9, ZNF501, CD99, DBR1, EXT1, ZNF763, SURF1, ZNF436, CCR4, PRXL2A, ACACA, CNTNAP1, DPYSL5, DCP2, LAGE3, BNIP3, TSSK6, COPS2, THBS2, BPI, GPBAR1, NDUFB9, HOXC4,
NOA1, RPS6KA1, RAB2A, ZNF44, CLDN3, RPS27A, ART1, CSTB, ITIH2, DEGS1, AWAT2, ENTPD3, UBC, SCAP, MMP24, TMPRSS6, PPT1, NOX5, TRPM5, DHRS2, YTHDF1, USP13, SRSF2, CRYZ, TAB3,
NTF3, RNH1, LDHAL6B, ID2, PELI2, PAPOLB, TLE5, CPT2, NF2, PIGW, SMPD2, MARK3, ATP6V0C, BANF1, NEFH, MADCAM1, MRPS7, LYZL1, CD1E, DNMT3B, ERH, SLC47A2, NR4A2, VARS1, PAH,
IGFBP1, ACRV1, MXD1, CD300A, FOSL1, HBG1, BTNL8, MAP2K2, RPS6KA3, SP7, ZEB2, POLA1, MGLL, NUP93, VPS35, PPP3CA, HNRNPK, IL23A, PLXNA2, ASPH, SARS1, FECH, HLA-DOB, POU2AF1, SPTBN1,
TCF12, CHMP3, LTBR, DDX53, AKR1C3, CLEC12A, RPS11, CLDN2, GLUL, ESAM, IGF2BP1, RTP4, VPS18, REG3A, HVCN1, APOF, ICAM5, RNF103-CHMP3, SDHA, CD180, ATP2A2, ADRB3, TBCE, BPIFB4, CD58,
SAMD9, BTN2A1, HMOX2, HOXD13, TCF4, ATAD1, TREML4, EDEM1, FLG, GPR135, EIF4B, H1-0, UGT2B15, KRT15, KRT13, COL5A1, ARSL, IGLON5, ADAMTS4, GTF2B, HMGA2, TAPBP, TRIM32, NCOA4, GADD45B,
P2RY14, VNN2, AURKB, MBTPS2, PLVAP, MAPK9, CST4, CSN2, GFRAL, MAP3K13, EBF3, HRAS, PTPRB, CAPRIN1, ANG, IRS2, DSG3, ENPP3, TACR2, TNFSF8, EPHA1, PTPN22, ADAM8, RFX3, IMPDH1,
MSN, POU2F3, KLB, ITM2C, SLC7A4, FLG2, IFT38, NPR3, ABCC1, RPE65, C2, TIA1, YWHAE, AQP2, MT2A, SLC7A3, TNIP1, TUBB1, PZP, L1CAM, ADORA2B, GADD45G, SLC11A1, CHRFAM7A, KMO,
ECM1, MAEA, FOLR3, PIGN, ZBTB11, SAT1, FAAH, AURKA, SEMA7A, MC4R, RAB34, HSPA9, MST1R, APOBEC3B, P2RX1, USP30, GGH, GRK2, AGRP, LGALS4, MMP25, SRP19, NDST1, ID4, ABR,
GSTP1, KMT2A, PCSK2, FOXG1, GAD1, VIT, PAK1, PRKCD, DDX17, HSD11B1, PHC3, FGF19, IRF6, UNG, PLCB2, PELI3, SDCBP2, EHMT2, DCK, SCN1A, PFKM, SLC35B2, KDM6B, KCNJ2, CAMK4,
COL6A3, PAPOLA, ERMAP, PNP, ONECUT3, REM1, YTHDC1, DNM2, IGBP1, NCOA7, DOCK8, HTN1, PTPN6, ATP5PO, CEP250, TRPM4, SIRT5, LDHAL6A, LIFR, TMPRSS12, BIRC2, GSTM3, PLBD1, PLA2G1B, SNRPA,
REG3G, RPS19, BAK1, IZUMO1R, CTSZ, TRAF2, TPM1, NDUFA6, C9orf72, CD96, DPP8, LRP4, FIS1, HTR2C, ATP1A1, GDF2, CMIP, LNPK, MAP1B, DIO2, IL12RB2, PODXL, PIM2, REG1A, LYPD4,
KRT4, CHRM3, STK4, CLTC, SAG, CSTA, CASP2, KLC1, HMGCS1, MFN1, NLRP7, RHCE, EGLN3, RAB14, MPST, TRIM63, CDK6, TJP3, VSIR, DYNLT1, HTATIP2, CST2, STT3B, SQLE, PLCG1,
CTRC, CDX2, EPX, NBR1, USH2A, CDC20, PRDX5, ERLEC1, RCE1, EDN2, SOX10, FCRL3, UGT2B17, GPER1, TRPC3, P2RY6, ACP5, VPS26A, STK16, TAX1BP1, DPEP1, IMMT, DCPS, CCDC25, APELA,
MOGS, SNAI2, BST1, LRTOMT, CDC6, USP7, KDM1A, COL6A1, TBXA2R, GATA6, LAT, GPC3, NADSYN1, SERPINB4, RPS2, SLC1A2, IDI1, NONO, DBH, MYL9, BTN3A3, CCZ1, BCKDHA, AGO1, FABP5,
THRB, MRPS5, MYOD1, TCN1, UGT2B4, TMPRSS7, KCNQ1, LRRC8A, SOX4, RPS8, GCH1, PTPN2, NMRK1, TET1, RBMY1D, GTPBP4, CYP11A1, CLCA1, TRIM14, PLIN1, MAPK7, ACER2, RICTOR, UGT2B10, PAPPA,
GIGYF2, BCL10, DPP3, PVALB, RBPJ, RPL19, ILK, H2AX, DENND2B, MAP1S, HYOU1, ABCC4, GAS2, ANXA3, ANK2, IL22RA2, ADRA2A, ADCY8, NID1, FES, SESN2, PEPD, ATP5IF1, GADD45A, EXOSC1,
GABARAP, EIF1, SPAM1, TLE1, HAT1, MATN1, SERPINA12, JAG2, PRKCZ, TWSG1, TGM1, ESRRA, C11orf71, SYNCRIP, KIAA0753, CMPK1, INTS5, MITF, RTN4, SOCS2, DUSP2, NDFIP2, VPS37B, STOML2, CCZ1B,
TF, UGT2B11, SLC13A5, IGFBP4, ZNFX1, SLC23A1, CDK7, HERPUD1, PC, TPCN1, IKZF3, MDFIC, UGT1A5, GCGR, MALT1, SLC7A5, MFSD2A, CHEK2, DCLRE1A, DLD, HYAL1, SLAMF6, RAC1, ASPN, NFASC,
SMPD3, SLC23A2, MYLK, ELAVL3, ZCCHC13, CAPN2, JPT2, SERINC3, NUP214, GNAQ, SORT1, SOS1, HTR1B, PROK2, ZFPM1, RPL31, SLC10A2, RPSA, CST5, ADRA1B, APEX1, LRBA, KLF5, PPP1R12C, FGFR3,
COXFA4, AKT3, ERBB3, KRT6B, SLC22A4, HPGD, TNFAIP2, SLC22A1, PLPPR3, DRD1, ACO2, B3GALNT1, BTN3A2, INHBA, C1RL, MEF2A, TRPC4, TALDO1, PDK4, TNFRSF21, DPM2, PLS3, SP1, UGT2A3, UGT2B28,
HARS2, ATP6V0D1, VAMP2, MARCHF1, EGR2, MGAT1, AXIN1, DHX33, IFT172, LOC112694756, ARHGEF6, REEP6, TWIST1, ATF2, BCL11B, ATP5F1B, PPIH, VAX2, TFCP2, KDELR1, XRCC6, EXTL3, HIF3A, VIL1, DFFA,
SP9, NCAPD3, KCP, SERPINB10, FRZB, FLT4, STC1, MSMO1, NTF4, SCN11A, IREB2, GPNMB, PGM3, HAS1, IFITM5, BTN2A2, CRY2, SNAP23, TRIM67, RBM41, RACK1, BTNL3, CTPS1, NEU2, IL17RC,
YWHAQ, ERFE, SYN1, MSLN, PDC, SH2D2A, TRMU, PARP15, POLR1D, EMC1, STAP2, RPS6KA2, STX10, ANXA6, NRG1, IER2, MVD, SLC25A6, PRH1, CAMK2G, SDHC, LIPI, RDX, ABCB6, C6orf15,
PTK2B, RPS4X, A1CF, PRMT1, PAICS, LILRA6, GOLM1, ZMYM5, CLDN18, TRIM6-TRIM34, APC, CYP17A1, TIE1, WIPI2, SV2A, LCP1, SULT1A1, KISS1, DCLK3, CYP7A1, HNF1B, TSPAN8, SEPHS2, ITGB4, PM20D1,
INTS8, BMP6, FBLN5, HADHA, GABBR2, DYRK1A, DEFB104B, TUBA1B, GHR, OPN1SW, TPH2, DCTPP1, SLC44A1, DCD, CLPP, ASAH1, FFAR4, SHC2, S1PR4, NUB1, STX1A, GRIK4, NEDD4L, STAG2, MAZ,
MAN2C1, ALDOA, SH2D1B, ROCK2, PSMB10, FAM53B, GSK3A, ARID5A, INTS9, MAP2K6, OGN, CNN1, FUNDC1, TCF19, CLDN6, SIM1, TAGLN, RPL18A, INSM1, MYL2, GLI1, SPRR2A, ADCY4, CARD11, RAD1,
PADI6, KHK, EDC4, RABIF, TP53BP1, MMRN1, COL8A2, SELENOM, CD53, GRIN2A, SELENOO, SPINT1, BMP8B, NFKBIE, ESCO1, CYP2J2, XPO4, ASS1, DOCK4, CRY1, P2RX2, FBP1, SPTBN4, GHRH, G6PC2,
TPMT, SNX8, NCBP1, CFHR4, HNRNPDL, DCT, BTNL9, RAB4A, SLC22A2, WFDC2, NNMT, ATP1B1, AVEN, SP140, NPNT, GCK, EXD3, PDCD4, TXNRD2, PCLAF, MRPS2, NPHS2, WSB1, KRT20, NFIC,
SEPTIN9, TUBB3, SLC18A2, HNRNPU, NR1I3, GOLGB1, BRD3, GRP, LGR6, CCNE1, BMP8A, DEFB104A, MOK, RNASET2, HBE1, GALP, GORASP2, UBE2V1, STXBP5, WWP1, EHF, MATN3, GEN1, LITAF, EFNA1,
TAS1R2, CALB1, NUP210, PPAN-P2RY11, USP33, APOL6, CCNO, MUC20, IER3, SCGB3A1, MSH2, NCOA2, CSNK1A1, ATP1A3, TNFSF18, CNTN1, ADAM12, EMP2, TRAF5, POLR2B, MBOAT7, DEFB105A, ERGIC3, SIRT7, GRIA1,
ZBTB7B, ZDHHC3, DCX, MAPK8IP3, NDUFAF1, GPR17, ANK3, SLC28A3, CHMP5, G0S2, PKN2, THRA, RGS1, YWHAG, KPNA4, PDPK1, PIM3, CD99L2, TOMM7, GPR32, PLAC8, KIR3DL3, UBAP2L, EIF3E, TPR,
DEFB106B, USF1, OPN4, MARS1, PRIM2, LCP2, MINK1, CHD4, ATF5, AVPR2, PRB1, EPOR, DGKE, TUBB4B, USF2, GAL, LHCGR, DDX46, TM6SF2, HDAC8, SYN2, SDF4, AFDN

Set: COVID-19
